Organism: Homo sapiens
Source: ChEA3 tissue library, ovary
Content: genes co-expressed with the factor in samples of this tissue

Co-expressed genes (300):
RFX1, PALM3, CICP14, ATN1, EFEMP2, ZSWIM4, NCOR2, PFKL, LAMA5, ULK1, LRPAP1, RIPOR3, ZNF513, TMEM175, EMC10, IDUA, BRD4, ZNF628, ADGRL1, ZIC1, TMEM201, LRFN3, MIB2, INTS1, FGFRL1,
COL6A1, ASPNAT, SH3TC1, COL6A2, TCHH, KCNJ12, CACNA2D2, PIGQ, RPTOR, LRP3, DGKQ, GTPBP6, MGAT3, PLXNA1, CLIP3, FNDC11, WDR6, CRIPAK, AHDC1, RP11-578F21.2, PTPN23, PRDM15, PCNX3, LIMS2, ALG12,
ZSCAN25, WIZ, ABHD16B, SNX21, WDR24, DNAJC5, TTYH3, TMEM121, PEX10, PACS2, SLC12A7, NTN3, TNK2, ANKRD20A11P, TNFRSF25, KCNJ9, WFS1, PHRF1, DENND4B, INF2, MAP1S, UCK1, TSC2, NCDN, CLDN3,
SLC2A6, PLEKHF1, PASK, TMEM198, CC2D1A, DTX2P1, RBBP8NL, LTC4S, KCNT1, RP11-262H14.5, CHFR, ANP32CP, TMEM86B, PKN1, NACC1, RNF224, ZBTB45P1, GJC2, SLC26A1, PKD1P1, ARFRP1, PKD1P6, TUBGCP2, LLGL1, MC1R,
FOXK1, ZNF324, FZD10, ESPN, SLC6A8, MLC1, MADCAM1, RP5-1100E15.4, SETD1B, NOTCH1, RNASE10, GAK, PLEKHG5, TBCD, MICALL2, SHISAL2A, MGRN1, PDZD4, PTGER1, DSPP, CTD-2192J16.24, KDM4B, ANAPC5, ARHGEF17, TCEA2,
CYP26C1, SCAP, LCNL1, LFNG, NEURL4, CHPF, NOTCH3, RTEL1-TNFRSF6B, DIP2A, MOB2, CHERP, RAB40C, HACL2, AKAP8L, B4GALNT4, UTP3, DMWD, VPS9D1, GLI4, ELOA3P, MYO9B, RUNX1, SLC35H1, ZSWIM9, C1orf159,
IL4I1, NPEPL1, ATP13A1, JAG2, TRIM46, DCAF15, ERF, GATD3, MYPOP, GET4, ABCD1, AQP12B, OVOL3, DMPK, HCFC1, ARVCF, ADAM8, KLHL25, CORO1B, OSBPL7, KMT2B, TMC5, H4C14, ABCA2, SIX5,
FOXO3B, D2HGDH, TRMT61A, GPR137, NEU4, UNC5B, RBM38, YJU2B, TSPEAR, E4F1, NOXA1, DGKZ, FSCN2, WNK2, OBSCN, ZMIZ1, SDK2, SPTBN2, ADRA2C, LMTK1, CASZ1, ABHD8, GPR17, ITGB4, FBLN2,
CAPN10, PLXND1, VPS51, IRAK1, TMEM39B, EPS8L2, NOD2, FAAP100, HDAC4, RASSF10, SYS1, ACTL10, PML, TNFRSF1A, PRR12, SRPK3, RHBDF1, ARID1A, CDC5L, TELO2, CELSR1, TMEM150B, U2AF2, MED26, XXCOS-LUCA11.5,
CTBP1, NISCH, FAM43A, CROCC, GRK2, DDX41, ALKBH4, DNAAF5, EIF3FP1, CIMAP1B, AKT1, RAD9A, MED16, BCL9L, KRTAP10-4, SEMA4C, SNHG33, CD276, OGFOD3, CTD-2105E13.6, SLC19A1, ENDOV, LBX2, ZNF75A, CLDN9,
LRP5, GMPPB, MEX3A, BRF1, MATN4, SCRN2, ANKRD13D, CTC1, TSPAN32, SGSH, WASH2P, TRAPPC5, CSKMT, CTDSP1, MRI1, SUSD2, PRICKLE3, EPN1, RUNX3, TRAPPC12, MYO15B, PRKCZ, BTBD2, CACNA1B, PPP1R26P1,
FLG, DOK7, RNH1, HDAC10, FIZ1, NELFA, ZNF335, IKBKG, NACC2, DOCK8-AS1, MCF2L, ABTB1, RP11-405F3.2, PLXNB1, TBC1D10C, NOSIP, FBXL14, CH507-9B2.5, RNF44, RAI1, INPP5E, ADCK5, RP11-21G15.1, ENGASE, UNC93B1

Transcription factor: ZNF316 (zinc finger protein 316)
